Experiment (factor, cell type, genome): JUN H1HESC HG19
Species: Homo sapiens
Database: ChEA3, ENCODE ChIP-seq library
Content: genes bound by the factor in one ENCODE ChIP-seq experiment

Putative targets (1828):
AARS1, ABCA17P, ABCC10, ABHD13, ABHD17B, ABHD5, ABI2, ABRAXAS2, ACAD10, ACAD9, ACADSB, ACADVL, ACAP2, ACBD6, ACD, ACE, ACIN1, ACKR3, ACOT8, ACOXL, ACP1, ACP2, ACTL6B, ADAMTS6, ADAMTS9-AS2,
ADAT2, ADD3, ADGRF2P, ADGRL4, ADHFE1, ADK, ADNP2, ADORA2B, AFMID, AGBL2, AGPAT4, AHCY, AHCYL1, AHI1, AHI1-DT, AKIRIN1, AKR1B1, ALAS1, ALCAM, ALDH1B1, ALDH2, ALDOA, ALG1, ALG3, ALG8,
ALKBH2, ALS2, ALX1, AMD1, AMIGO3, AMN1, AMOTL2, ANAPC10, ANAPC13, ANKIB1, ANKRA2, ANKRD1, ANKRD18DP, ANKRD26, ANKRD30BL, ANKRD31, ANKRD34A, ANKRD40, ANKRD46, ANO8, ANTXR2, ANXA2, AP1G2, AP1M1, AP1S3,
AP2B1, AP3B1, AP3M1, AP4B1, APBB3, APC2, APEH, APLF, APOBEC3B, APTX, AQR, ARF1, ARF5, ARFGAP2, ARFIP1, ARFIP2, ARFRP1, ARG2, ARHGEF16, ARIH2, ARL4A, ARL6IP1, ARL6IP5, ARMC6, ARMC9,
ARPC1A, ARPC5L, ART5, ASB3, ASB6, ASCC3, ASF1A, ASPHD1, ATF1, ATG10, ATG16L1, ATG2B, ATG5, ATG7, ATL1, ATM, ATOSA, ATP13A1, ATP2A2, ATP2B4, ATP5MC1, ATP5ME, ATP5PD, ATP6V0E1, ATR,
ATXN2, AUP1, AURKAIP1, AVPI1, AZI2, AZIN1, B3GAT3, B4GALT7, BABAM1, BACE2, BACH2, BANF1, BAZ1B, BBS1, BBS2, BBS4, BBS7, BBX, BCAT2, BCHE, BCL2L13, BCL6, BCRP2, BCS1L, BDH2,
BDKRB2, BDP1, BEST1, BEX3, BIN3, BIRC2, BIRC3, BMF, BMS1P4, BNIP1, BOD1L1, BOLA1, BPHL, BRAP, BRCA2, BRF2, BRIX1, BRMS1, BRWD1, BSDC1, BSN-DT, BTBD3, BTBD9, BTF3, BTG1,
BUD31, BYSL, C1QTNF2, C1S, CA12, CAB39, CAD, CAGE1, CALD1, CALM2, CALR, CAMK1, CAMKMT, CAMKV, CAMLG, CAP1, CAPN5, CAPNS1, CARS1, CARS2, CASC3, CASP10, CASP2, CASZ1, CATSPERD,
CAVIN1, CBLN2, CBR4, CBX8, CCAR2, CCDC102B, CCDC12, CCDC124, CCDC13, CCDC138, CCDC140, CCDC152, CCDC159, CCDC169, CCDC169-SOHLH2, CCDC25, CCDC28B, CCDC34, CCDC47, CCDC83, CCDC86, CCDC88A, CCNB1IP1, CCNB2, CCNC,
CCND1, CCND2, CCNK, CCNT2, CCT2, CCT4, CD2AP, CD320, CD55, CDADC1, CDC123, CDC14B, CDC25B, CDC26, CDC37, CDC42, CDC42EP3, CDC42EP4, CDC50B, CDC5L, CDC7, CDC73, CDCA5, CDH7, CDK10,
CDK2AP2, CDK4, CDKN2AIP, CDKN2B, CELF1, CELF6, CENPE, CENPH, CENPP, CENPU, CEP120, CEP135, CEP70, CERS6, CFAP221, CFAP251, CFAP92, CFDP1, CGGBP1, CHCHD5, CHCHD7, CHEK2, CHMP1B, CHMP3, CHTOP,
CIAO1, CIAO3, CIB1, CILK1, CIP2A, CIPC, CISD1, CIT, CITED2, CKAP2L, CKMT2, CLCC1, CLCN1, CLCN3, CLCN6, CLDN1, CLDN4, CLDN6, CLK4, CLN6, CLN8, CLP1, CLSTN3, CLTB, CLTC,
CLU, CLVS2, CMTR1, CNDP2, CNN1, CNPPD1, CNTLN, CNTN4, CNTROB, COA5, COG7, COL5A1, COL6A4P1, COMMD2, COMMD8, COPS2, COPS7B, COPZ1, COQ2, COX18, COX8A, CPEB4, CPPED1, CPSF1, CPSF6,
CRB3, CREB3, CREBL2, CRELD1, CRIPT, CRK, CRNDE, CRYGD, CSE1L, CSNK1D, CSTF1, CSTF3, CTC1, CTNND1, CTSL, CTU2, CUL4A, CUL4B, CUTC, CUZD1, CWC25, CXCL14, CXXC4, CYFIP1, CYP2R1,
CYP39A1, DAAM1, DAGLB, DAP, DBF4, DCAF10, DCAF6, DCHS2, DCP1A, DCP1B, DCTN2, DCTN5, DCUN1D5, DDAH2, DDB2, DDRGK1, DDX19A, DDX25, DDX27, DDX39A, DDX5, DDX55, DDX59, DEDD2, DEF6,
DELE1, DENND4A, DENND5A, DEPDC4, DET1, DFFB, DHCR7, DHDDS, DHRS11, DHRS12, DHRS13, DHRS4L1, DHTKD1, DHX34, DHX36, DHX57, DHX9, DIAPH3, DIS3, DISP3, DKKL1, DLAT, DLG4, DLGAP1-AS1, DMAC2,
DMAP1, DMXL1, DNAH10, DNAH7, DNAJA1, DNAJA3, DNAJB12, DNAJB2, DNAJB9, DNAJC1, DNAJC11, DNAJC25, DNAJC25-GNG10, DNAJC27, DNAJC27-AS1, DNASE2, DNLZ, DNTTIP1, DOCK2, DOCK8, DOLK, DONSON, DPH6, DPH7, DPP4,
DPY19L3, DPY19L4, DRD3, DRG2, DSTN, DSTYK, DTNA, DTWD2, DTYMK, DUS1L, DUS2, DUS3L, DUS4L, DUSP1, DUSP10, DUSP12, DUSP16, DUSP19, DXO, DYNC2H1, DYNC2I1, DYRK3, DZIP1L, DZIP3, E2F2,
E2F6, EAF2, EAPP, ECE2, ECH1, ECHDC2, ECI1, EDC3, EDC4, EEF1A1, EEF2, EEPD1, EFHD1, EGR4, EI24, EID1, EID2B, EIF1AD, EIF2D, EIF3D, EIF3F, EIF3H, EIF3J, EIF3L, EIF4B,
EIF4E1B, EIF4E2, EIF4EBP2, EIF4EBP3, EIF4G1, EIF5B, EIPR1, ELAC1, ELF3, ELOVL4, ELP1, ELP2, EMC6, EMD, EMG1, EMX2, ENSA, ENTPD3-AS1, ENTPD4, ENTPD6, EPB41L4A-AS1, EPB41L5, EPCAM, EPG5, EPHA2,
EPN1, ERBB2, ERBB3, ERCC6L2-AS1, ERGIC3, ERI1, ERICH1, ERLEC1, ERP44, ESYT2, ETF1, ETFDH, EWSR1, EXD2, EXOC8, EXOSC4, EXOSC9, EXT1, F3, FABP5P3, FADD, FADS1, FAM111B, FAM131A, FAM167A,
FAM174A, FAM50B, FAM53C, FAM76A, FANCG, FANCI, FANCL, FBF1, FBL, FBLN2, FBXL18, FBXO22, FBXO30, FBXO34, FBXO38, FBXO40, FBXW8, FCHO2, FEM1B, FEM1C, FETUB, FGD6, FGF1, FGF12, FGF14-IT1,
FGF9, FHIP1A, FIBP, FIGN, FKBP10, FKBP14, FKBP15, FKBP3, FLRT3, FMNL2, FNDC3B, FOS, FOSL1, FOSL2, FOXA3, FOXK1, FPGT, FPGT-TNNI3K, FRA10AC1, FSCN1, FSD1L, FSIP1, FUCA2, FYCO1, FZD3,
GAA, GABARAPL1, GABPA, GAK, GALK2, GALNT9, GALR1, GAS5, GBE1, GCLM, GDAP1, GDAP1L1, GDPD1, GEM, GEMIN7, GEN1, GFM2, GFOD1, GGACT, GHR, GIN1, GLB1L, GLOD4, GLYCTK, GLYR1,
GMCL1, GMFB, GMPR2, GNB1L, GNG3, GNG5, GNG8, GNL2, GNPAT, GNPTAB, GOLPH3, GORASP1, GOT1, GPAM, GPATCH8, GPC6, GPCPD1, GPM6A, GPR150, GPR20, GPR3, GPR37L1, GPR63, GPR78, GPX1,
GRK1, GRK6, GSN, GSS, GSTA4, GSTCD, GSTO2, GTF2H1, GTF3C1, GTPBP10, GTPBP3, GTPBP4, GUF1, GUK1, GYG1, H1-1, H2AC16, H3C2, H4C1, H4C5, H4C8, HAS2, HAUS2, HAUS5, HDHD2,
HDLBP, HECA, HEMK1, HEMK2, HENMT1, HERC1, HESX1, HEXB, HEXIM2, HIBADH, HIC1, HIGD2B, HILPDA, HINT3, HIPK1, HLTF, HM13, HMGB1, HMGB2, HMGN2, HMGXB3, HMOX2, HMSD, HNRNPA0, HNRNPA1L2,
HNRNPLL, HORMAD2, HOXC10, HP1BP3, HPCAL4, HPD, HPDL, HPS4, HPS5, HS1BP3, HS3ST1, HSCB, HSD17B11, HSD3B7, HSDL2, HSPA4L, HSPA9, HSPE1, HSPE1-MOB4, HTR1B, HTR1E, HTR2C, IARS1, ICE2, IER2,
IFNGR1, IFT20, IFT43, IFT52, IFT57, IGFBP5, IGHMBP2, IGSF9, IKZF5, IL17RD, IL4I1, ILK, INHA, INO80C, INPP5J, INSYN2B, INTS10, INTS12, INTS5, INVS, IPO4, IQCB1, IQGAP2, IRAG1-AS1, IRAK4,
IRX4, ISCA1, ISCU, ISG15, ISG20, ISL1, ISL2, ITGA5, JADE1, JAK2, JMJD4, JMJD8, JPH2, JUN, JUND, KANSL3, KAT5, KAT6A, KATNB1, KATNIP, KAZALD1, KBTBD4, KBTBD7, KCNH1, KCNJ6,
KCNQ1OT1, KCTD10, KCTD14, KCTD16, KCTD18, KCTD5, KDM1A, KDM2B, KDM3B, KDM5B, KIAA1143, KIF11, KIF15, KIF16B, KIF18A, KIF18B, KIF20B, KIF22, KIF5B, KIF5C, KIF9, KLC1, KLF10, KLF6, KLHDC7A,
KLHL12, KLHL18, KLHL24, KLHL3, KLHL4, KLHL7, KLK5, KPNB1, KRCC1, KRIT1, KRT18, KRT19, KRT8, KYAT1, LAMB2, LAP3, LAPTM4A, LAPTM4B, LARP1B, LARP7, LARS1, LARS2, LAS1L, LCA5, LDHA,
LDHB, LDLR, LEPROTL1, LETM2, LIG4, LINC00111, LINC00466, LMAN2, LMBRD1, LMBRD2, LMCD1, LMNA, LMNB1, LNX2, LPP, LRATD2, LRFN2, LRR1, LRRC23, LRRC34, LRRC57, LRRC59, LRRC8A, LRRC8B, LRRC8E,
LRRIQ3, LRRN4, LSM10, LSM11, LTN1, LTO1, LTV1, LUC7L3, LUZP2, LYAR, LYST, LZTFL1, MAD2L1BP, MAFF, MAGEE1, MAGOH, MAGOHB, MAK, MAN1B1, MAN2C1, MAP1B, MAP1LC3B2, MAP3K13, MAP7, MAP9,
MAPK1IP1L, MAPK8IP3, MAPRE2, MAPT, MARCHF6, MARS2, MBD1, MBD4, MBTPS2, MCL1, MCM10, MCM6, MCM8, MCRS1, MDN1, MECR, MED15, MED20, MED23, MED29, MED4, MEF2A, MEIG1, MEPCE, MEST,
METAP1D, METAP2, METTL1, METTL14, METTL15, METTL4, METTL5, MFSD12, MGA, MGST3, MID2, MIDN, MIEN1, MIF, MINDY1, MIR1181, MIR129-2, MIR1469, MIR1538, MIR1539, MIR1908, MIR2110, MIR22HG, MIR302B, MIR302C,
MIR3913-1, MIR4453HG, MIR4522, MIR4530, MIR4651, MIR4757, MIR548W, MIR7-3HG, MIS18BP1, MIX23, MKRN2, MKX, MLF1, MMP10, MMP19, MNS1, MNT, MOB1B, MOK, MON1A, MORC3, MORN2, MOSPD3, MPND, MPZL3,
MRFAP1L1, MRM1, MRM3, MRPL13, MRPL16, MRPL17, MRPL18, MRPL21, MRPL22, MRPL3, MRPL33, MRPL34, MRPL38, MRPL39, MRPL40, MRPL44, MRPL48, MRPL55, MRPL58, MRPL9, MRPS31, MSANTD4, MSMO1, MT3, MTARC1,
MTBP, MTERF1, MTERF4, MTG2, MTHFR, MTHFSD, MTIF2, MTMR4, MTMR6, MUS81, MYB, MYCBP2, MYH7B, MYL6, MYOCD, MYRIP, N4BP1, N4BP3, NAA16, NAA25, NAA50, NACAD, NADK2, NAF1, NAGK,
NAMPT, NAPG, NARS1, NARS2, NAT10, NAT14, NBN, NCAPD3, NCDN, NDC80, NDRG1, NDUFA10, NDUFA13, NDUFA7, NDUFAF4, NDUFB2, NDUFS3, NDUFS5, NECAB1, NECAP2, NECTIN2, NEDD8, NEDD8-MDP1, NEFM, NEK10,
NELFA, NELFB, NEU1, NF2, NFAT5, NFYB, NGF, NGRN, NINJ1, NKAP, NLRX1, NME1, NME1-NME2, NME9, NMNAT1, NOAZFP, NOC2L, NOL10, NOL11, NOL12, NOL7, NOLC1, NOP56, NOTCH2NLA, NPAT,
NPHP1, NPPC, NR1D1, NR1H2, NR2C1, NR2E1, NR4A3, NRDC, NSA2, NSL1, NSMCE2, NSMF, NSUN7, NUBPL, NUDCD3, NUDT16, NUDT17, NUDT5, NUF2, NUP153, NUP160, NUP188, NUP42, NUP62, NUP85,
NUP88, NUP98, NUS1, NXF1, OCEL1, OCIAD1, OCIAD2, ODC1, ODF2, OGA, OGDH, OGFR, OGG1, OLFM4, OLFML3, OLIG2, OLMALINC, OMA1, OPA1, OPA3, ORMDL3, OSBPL7, OSR2, OTP, OTUD6B,
OTULIN, OXA1L, OXCT1, P2RY1, P4HA1, P4HTM, PAAF1, PABIR3, PACS2, PAF1, PAIP2, PALB2, PARD6A, PARM1, PARN, PARP2, PARP3, PAX6, PBLD, PCBP1-AS1, PCDH18, PCGF1, PCGF3, PCID2, PCLO,
PCNA, PCSK5, PCYT1A, PDCD2, PDE4A, PDGFRL, PDLIM3, PDLIM5, PDLIM7, PDPN, PDRG1, PDX1, PECR, PET117, PEX3, PFAS, PFDN1, PFKFB4, PGAP2, PGAP3, PGBD4, PGK1, PGLS, PGM3, PHB2,
PHC3, PHOSPHO1, PHOSPHO2, PI4KA, PIAS2, PIBF1, PICALM, PIGF, PIGN, PIGU, PINX1, PIPOX, PITPNA, PJVK, PKM, PKN3, PLA2G12A, PLAA, PLEKHA8, PLEKHF2, PLEKHM3, PLK4, PLS1, PMAIP1, PNKD,
POFUT3, POGK, POGLUT1, POLA2, POLB, POLD2, POLR1D, POLR1H, POLR2A, POLR2B, POLR3B, POP4, POR, PPA2, PPARD, PPFIBP1, PPIG, PPIL4, PPM1D, PPM1K, PPP1R12B, PPP1R8, PPP2CA, PPP2CB, PPP3CC,
PRC1, PRDM1, PRDX6, PREB, PREPL, PRICKLE2, PRKAG1, PRKCG, PRKN, PRKRA, PROCA1, PRORP, PRPF38B, PRPF4, PRPSAP2, PRR14L, PRRT3, PRXL2A, PSEN1, PSMA3-AS1, PSMA5, PSMA7, PSMD11, PSMD13, PSMD14,
PSMD6, PSMD9, PSMG1, PSTPIP2, PTDSS2, PTPN23, PTPN4, PTPRK, PTPRU, PTRH1, PUM1, PUM3, PUS7L, PVR, PXK, PYCR2, QRSL1, QSOX1, RAB14, RAB1A, RAB21, RAB25, RAB30, RAB34, RAB35,
RAB36, RAB39B, RAD1, RAD23A, RAD50, RAD52, RALBP1, RANBP1, RANBP6, RAPGEF3, RBM25, RBM28, RBM42, RBM6, RBM7, RBPJ, RCCD1, RDH11, REM2, REXO4, RFC1, RFC2, RFX4, RGL2, RGMB,
RGS2, RGS5, RGS6, RHBDF1, RHOB, RHOT2, RIF1, RIPK2, RLIM, RMRP, RNASE9, RNASEH1, RNASEH1-DT, RND1, RNF114, RNF123, RNF130, RNF138, RNF141, RNF144B, RNF146, RNF150, RNF166, RNF182, RNF187,
RNF19A, RNF224, RNF26, RNF6, RNF7, RNF8, ROPN1L, RPAIN, RPGR, RPL23, RPL24, RPL27, RPL29, RPL3, RPL35, RPL36, RPL5, RPP14, RPPH1, RPRM, RPS12, RPS24, RPS27, RPS28, RPS29,
RPS3A, RPS6KA4, RPS6KC1, RPUSD2, RRP1, RRP15, RRP8, RSF1, RSL24D1, RSPO2, RTKN2, RTN4, RTN4IP1, RUVBL1, RWDD3, S100A13, S100PBP, SACK1G, SAFB, SAFB2, SAR1B, SARNP, SART3, SASS6, SCAMP1,
SCARNA17, SCARNA2, SCFD1, SCG2, SCG5, SCLT1, SDAD1, SDC2, SDSL, SEC23B, SEC24A, SECISBP2L, SELENOT, SELENOV, SEMA6A, SENP2, SERINC1, SERINC3, SERPINB1, SETD2, SETD4, SETD6, SETD7, SF3A3, SF3B1,
SF3B2, SF3B4, SFRP4, SH3GL1, SIAH2, SIRT1, SIVA1, SIX1, SKA1, SKA2, SKIL, SKP2, SLAIN2, SLC12A4, SLC13A5, SLC16A5, SLC16A6, SLC16A9, SLC20A1, SLC22A5, SLC25A27, SLC25A3, SLC25A36, SLC25A37, SLC25A40,
SLC25A51, SLC29A1, SLC30A5, SLC31A1, SLC33A1, SLC35A5, SLC35D1, SLC36A1, SLC38A1, SLC38A2, SLC38A6, SLC39A13, SLC39A6, SLC39A9, SLC3A2, SLC43A1, SLC43A2, SLC46A3, SLC4A11, SLC60A2, SLC7A11, SLC9A2, SLC9A8, SLC9B1, SLC9D1,
SLX4, SLX9, SMAD4, SMAGP, SMARCA4, SMARCC1, SMARCC2, SMARCD2, SMCR8, SMG9, SMPD1, SMYD3, SNAP25, SNAPC5, SNCB, SNHG1, SNHG12, SNHG15, SNHG5, SNHG6, SNHG7, SNORA17A, SNORD114-20, SNORD47, SNORD5,
SNU13, SNX19, SNX5, SOCS4, SORBS1, SOX14, SOX4, SPAG1, SPAG5, SPAG5-AS1, SPAG7, SPAG8, SPARC, SPATA12, SPATA2, SPATA20, SPC24, SPEF2, SPG21, SPNS1, SPRED2, SPRYD7, SPSB2, SRF, SRRD,
SS18L2, SSBP1, SSR3, ST3GAL1, ST3GAL5, STAM2, STARD10, STARD9, STAT3, STK16, STK26, STK32A, STK33, STK38L, STK4, STMN3, STRADA, STX12, STX16, STX16-NPEPL1, STX18, STX18-AS1, STX5, STXBP3, SUGP2,
SULT4A1, SUMF2, SUPT3H, SVIL, SVIP, SVOP, SYAP1, SYN1, SYNPO2, SYT2, TAB1, TAC1, TACO1, TADA1, TAF10, TAF1D, TAF2, TAF4B, TAF9, TAGLN, TAGLN2, TAOK1, TARS1, TATDN3, TAX1BP3,
TBC1D13, TBC1D14, TBC1D15, TBC1D19, TBC1D31, TBCB, TBCE, TBK1, TBL1X, TBL2, TBL3, TBX6, TCAF1, TCIRG1, TCTN3, TDG, TDP1, TDRD7, TEAD1, TEC, TENT5B, TFCP2, TFDP2, TFE3, TFG,
TGFBR2, TGIF2, TGS1, THADA, THAP2, THAP3, THAP5, THAP7, THAP7-AS1, THBS1, THOC1, TIGD1, TIGD7, TIMM10B, TIMM17A, TIMM44, TINF2, TIPARP, TIPARP-AS1, TK1, TK2, TLN1, TM9SF2, TM9SF4, TMEM101,
TMEM120B, TMEM121B, TMEM126A, TMEM127, TMEM128, TMEM135, TMEM147, TMEM167A, TMEM169, TMEM175, TMEM179B, TMEM184B, TMEM198, TMEM216, TMEM222, TMEM237, TMEM38B, TMEM39A, TMEM51, TMEM53, TMEM59L, TMEM63C, TMEM68, TMEM71, TMEM9B,
TMSB4X, TMTC4, TMX3, TNFAIP1, TNFAIP3, TNFRSF21, TOB2, TOMM22, TOMM40L, TOP1MT, TOPBP1, TOR1AIP2, TPCN2, TPRG1L, TPST1, TRA2B, TRAF4, TRAF7, TRAPPC1, TRAPPC2B, TRAPPC4, TRAPPC6B, TRIB1, TRIP6, TRMT13,
TRMT2A, TRMT5, TRMT6, TRNAU1AP, TRNT1, TRPM4, TSEN15, TSFM, TSKU, TSLIG3A, TSLIG3B, TSPAN12, TSPYL4, TSPYL5, TSSK6, TTC1, TTC21A, TTC32, TTC39A, TTC4, TTLL1, TTLL5, TTPAL, TUBB2A, TUBB2B,
TUBB3, TUBG2, TUBGCP6, TUT1, TVP23B, TWSG1, TXNDC11, TXNL1, TYSND1, TYW5, U2AF1, UAP1, UBA2, UBALD1, UBAP1, UBB, UBC, UBE2A, UBE2B, UBE2D3, UBE2D4, UBE2H, UBE2K, UBE2S, UBL5,
UBL7, UBQLN1, UBXN4, UCHL1, UCHL5, UEVLD, UGDH, UGGT1, UGGT2, ULBP1, ULBP2, ULK2, UNC119B, UNC50, UPK1B, UPP1, UQCRC1, UQCRQ, URGCP, USP2, USP21, USP3, USP30, USP35, USP36,
USPL1, UTP14A, UTP20, VAMP2, VAMP4, VANGL2, VDAC3, VGLL3, VHL, VPS13B, VPS26C, VPS28, VPS33A, VPS36, VPS37B, VPS37D, VRK3, VSNL1, VTRNA1-1, VWA5A, VWA8, WAPL, WASHC5, WBP4, WDHD1,
WDR31, WDR4, WDR41, WDR43, WDR54, WDR59, WDR75, WDR82, WFDC3, WIF1, WIPI2, WRAP53, WRNIP1, WSB1, WSCD2, WWOX, WWTR1-AS1, XPA, XPO1, XPOT, XRCC2, XRCC4, XRCC6, XRN1, XRN2,
YAP1, YIF1A, YIPF5, YPEL4, YTHDC1, YTHDC2, YTHDF2, YWHAE, YWHAH, YWHAZ, ZBED3, ZBTB11, ZBTB4, ZBTB49, ZC3H14, ZC3H3, ZC3HC1, ZCCHC9, ZCWPW1, ZDHHC7, ZDHHC9, ZER1, ZFAND2B, ZFHX2, ZFPL1,
ZFYVE27, ZKSCAN1, ZMAT3, ZMAT4, ZMPSTE24, ZMYM5, ZNF101, ZNF121, ZNF138, ZNF142, ZNF143, ZNF146, ZNF174, ZNF182, ZNF184, ZNF200, ZNF204P, ZNF212, ZNF227, ZNF24, ZNF25, ZNF251, ZNF266, ZNF271P, ZNF292,
ZNF32, ZNF324, ZNF329, ZNF335, ZNF337, ZNF341, ZNF391, ZNF410, ZNF416, ZNF438, ZNF442, ZNF444, ZNF490, ZNF507, ZNF530, ZNF543, ZNF547, ZNF548, ZNF561, ZNF571, ZNF576, ZNF582, ZNF593, ZNF594, ZNF625,
ZNF625-ZNF20, ZNF641, ZNF669, ZNF678, ZNF682, ZNF687, ZNF695, ZNF697, ZNF706, ZNF708, ZNF711, ZNF714, ZNF75A, ZNF76, ZNF763, ZNF791, ZNF830, ZNF837, ZNF844, ZNF846, ZNF878, ZNHIT2, ZSCAN21, ZSCAN30, ZSCAN31,
ZSCAN32, ZSWIM2, ZSWIM7
